Organism: Xenopus tropicalis
Source: Xenbase phenotype annotations

Genes whose perturbation gives this phenotype (2):
- shox2 (SHOX homeobox 2): mRNA injection PMID:20858598
- hmgb3 (high mobility group box 3): morpholino injection PMID:14745953

Phenotype: partially ventralized embryo
A partially ventralized embryo.
Identifier: XPO:0133345
